# ABprpaaa

Organism: Caenorhabditis elegans
Source: Alliance of Genome Resources curated wild-type expression

embryonic cell

Genes expressed here (6):
- cnd-1 (Neurogenic differentiation factor 1): (Nematoda Life Stage, in situ reporter) PMID:18587405
- egl-18 (Putative transcription factor egl-18): (Nematoda Life Stage, in situ reporter) PMID:11532911
- elt-6 (Transcription factor elt-6): (Nematoda Life Stage, in situ reporter) PMID:11532911
- hlh-2 (Helix-loop-helix protein hlh-2): (Nematoda Life Stage, immunohistochemistry) PMID:9187144
- pes-1 (Forkhead box protein pes-1): (Nematoda Life Stage, in situ reporter) PMID:8162851
- ten-1 (EGF-like domain-containing protein;Teneurin-1;Tox-GHH domain-containing protein): (Nematoda Life Stage, in situ reporter) PMID:15936327

Identifier: WBbt:0006167
Parent terms: is a embryonic cell
